Compound: Rho-Kinase-IN-2
Species: Homo sapiens
Database: Probes & Drugs

Targets (7):
- CYP1A2 (cytochrome P450 family 1 subfamily A member 2): biochemical pActivity 5.96
- LIMK2 (LIM domain kinase 2): biochemical pActivity 7.6
- PRKCD (protein kinase C delta): inhibitor; biochemical pActivity 7.15
- PRKG1 (protein kinase cGMP-dependent 1): cellular pActivity 5.65
- ROCK2 (Rho associated coiled-coil containing protein kinase 2): inhibitor; biochemical pActivity 8.52; cellular pActivity 8.52
- RPS6KA4 (ribosomal protein S6 kinase A4): inhibitor; biochemical pActivity 7.07
- RPS6KA5 (ribosomal protein S6 kinase A5): inhibitor; biochemical pActivity 6.84
